Organism: Canis lupus familiaris
Source: Gene Ontology annotations
Aspect: molecular function
Evidence codes: EXP inferred from experiment; IBA biological aspect of ancestor; IDA direct assay; IEA electronic annotation; ISS sequence or structural similarity

Genes annotated directly (2):
- ADCY5: enables, EXP PMID:10427002; EXP PMID:11087399; EXP PMID:15591060; EXP PMID:1618857; 8 more
- ADCY6: enables, EXP PMID:1528892; EXP PMID:17110384; IDA PMID:8119955; IEA; 2 more

Genes annotated directly: enables, IEA; IBA (8):
- ADCY3
- ADCY4
- ADCY7
- ADCY1
- ADCY8
- ADCY2
- ADCY9
- ADCY10

Genes annotated directly: enables, IEA (7):
- A0A8I3NAZ1
- A0A8I3NGE7
- GUCY2C
- GUCY2D
- GUCY2F
- NPR1 (natriuretic peptide receptor 1)
- NPR2 (natriuretic peptide receptor 2)

GO term: adenylate cyclase activity
Catalysis of the reaction: ATP = 3',5'-cyclic AMP + diphosphate.
Identifier: GO:0004016
Synonyms: adenylyl cyclase activity
Parent terms: is a cyclase activity; is a phosphorus-oxygen lyase activity
